Gene list: PMC7436996-12915 2020 826 MOESM12 ESM.xlsx-spermatogonial SC SSEA4-KIT-GeneID KIT
Species: Homo sapiens
Database: Enrichr library Rummagene kinases
Study: PMC7436996
Set type: gene sets mined from supplementary tables of open-access papers
Resource: https://rummagene.com/

Genes (408):
ODF1 LYPD4 CCDC27 ASB17 DYDC1 FBXO47 FAM24A LIN28B PNMA6F PDHA2 EPPIN-WFDC6 LELP1 ZSCAN5B OR9A2 KCTD19 WFDC3 TMEM270 DMRTC2 SSX2 ZNF726 ZSCAN5A ADAD2 SPACA7 ZNF722 TPD52L3
TMCO2 HMGB4 CCDC70 CCDC172 CST9LP1 SSX4 USP26 SIGLEC24P POU4F2 PNMA6E ANKRD7 CFAP92 RFPL4B OR2AG1 SPATA22 MAGEB6B PRR23B CBY2 CCER1 MBD3L1 ABCC12 PRSS58 ZNRF4 ERICH6 PRDM7
SLC25A51 NKX2-4 DCAF4L2 OR10A2 OR2D3 SPEM2 MAGEA4 IL13 TSBP1 H2BC1 ASZ1 TERB1 RNF151 ACSBG2 MAGEA9B CT45A1 CTAGE1 CT47A8 RAD21L1 ODF4 FAM47C ZNF117 TAF1L GDPD4 WDR87
CRYGC ZNF718 TEX47 CTAGE4 BEND2 ACTRT2 PRDM14 CT47A9 NANOS2 SPATA31E1 SLCO6A1 OR1C1 SSX3 ACTL9 CCDC63 SLC25A31 MAGEA8 OR52E4 TBC1D21 CDKL4 SLC25A52 TEX38 LRRD1 CSNK2A2IP CCDC83
TFDP3 CATSPERT SHCBP1L SPATA31D1 TRPC5OS BOD1 ADAM20 ZSWIM2 BOD1L2 CCDC182 PRDM9 ZNF729 SCP2D1 CT45A5 SSX9P ZNF90 FAM24B TAS2R45 CCDC175 FMR1NB DCAF8L2 CCDC73 EFCAB9 OR10A4 ZCCHC13
ZNF679 GARIN4 MGAT4D TMPRSS12 FAM187B ACTL7A NUTM1 OR2AG2 GJA8 MAGEA1 CNBD2 SSX5 PGK2 FAM47DP CT45A2 ADAD1 CST8 LRTM3 SPATA16 TEX19 KIF4B COX7B2 LYZL2 SEPTIN14 DCAF8L1
CT55 TEX48 CTAGE8 CT47A4 SSX8P H2AC8 CCDC42 SUN5 TEX46 CT45A7 TENT5D TEX50 MEIOB ZNF728 PRR23A MAGEA12 STK31 REC114 CT45A3 FAM47B ADAM2 UBE2U TSPYL6 MAGEA11 FOXR1
RNF17 HDGFL1 RNF148 BPIFA3 MIA2 ZNF506 BTBD18 SAXO1 CT47A3 TAS2R36 ACRV1 IGBP1 CT47A10 MAGEA2 TAF1 TEX36 CT47B1 CYLC1 MS4A5 FTMT ACTL7B TPTE CT45A6 MAGEB6 CTCFL
MEIOSIN ZNF593 FSCB ZPBP POM121L2 CT47A6 ZNF486 PPP4R3C CST9L ESX1 FOXR2 SPACA1 FAM217A ZNF121 GARIN1B MAGEC2 EPPIN CCDC196 SSX2B MAGEB1 DKKL1 CCDC179 TEX13C SUN3 PRSS55
MAGEA9 CYLC2 CDC20B PRR23C H2AP AKAP4 IQCF6 CT45A8 IQCM FOXN4 MEIOC DCAF4L1 FKBP6 OR52E5 FER1L5 OR52E6 OPN5 PRSS38 CT47A12 FAM186A BOLL CNBD1 CT45A10 KCNV2 FSCN3
IZUMO3 TEX35 MAGEA3 SSX6P PASD1 PRR30 SPATA19 TUBA3D LYZL1 CETN1 PDC SYCP1 SIGLEC1 CALR3 GJE1 H2AC4 ADAM30 FAM47A TCP11 DDX4 SPO11 BTG4 OR1J1 PRPS1L1 CT47A2
TMEM202 CT45A9 TAS2R46 PXT1 LYZL6 SSX4B EFCAB5 CTAGE6 ADAM18 PRSS48 SPPL2C PAPOLB OR52E8 RBM46 TGIF2LX ZNF735 CCNB3 OR14A2 SPATA3 MROH2B PRSS37 USP29 MEIG1 ZSCAN5C KIF4A
CT47A5 TPTE2 TEX44 TAS2R31 ZNF708 FANCD2OS MAGEA6 OR13G1 DCAF4 GPR156 OOSP2 CT47A11 BRDT MAGEB4 IZUMO2 UBQLN3 IRGC DNAJB8 TRIML1 CCT8L1P NUP210L TMEM225 FOXL3 MAGEA2B CT47A1
DDI1 CST9 KIF2B GK2 MORC1 SPEM3 PKD2L2 TMCO5A OTUD6A SOHLH2 TAS2R39 SPZ1 EXD1 DPPA2 CCDC185 H1-1 CTAGE9 POU5F2 TAS2R20 TEDDM1 TRIM42 ZNF732 SSX1 CT47C1 KCNU1
STARD6 TLE7 CT47A7 TEX55 POM121L12 CFAP97D1 EZHIP TFDP1 CCDC169-SOHLH2 TOPAZ1 SEPTIN12 MAGEB2 TAS2R43 SPEM1 RTL9 ZNF716 LMNTD1 TMEM247 ZNF490 TGIF2LY TSGA13 ZSCAN5DP P3R3URF SSX7 TAS2R19
PRM3 RBMXL2 BARHL2 RANBP2 OR2D2 OR2W1 EQTN TSPYL1 TAS2R33 DEFB119 TRIML2 IGBP1C ZNF595 MAGEA10 DEFB123 TUBA3C CTAGE15 TAS2R30 OR10A5 LYZL4 TXNDC2 SIGLECL1 SLC25A2 OR52N2 IQCF1
KASH5 GARIN3 CCT8L2 PPP3R2 TAS2R50 GSG1 TNP2 ADAM29
